microRNA set: regulation of systemic arterial blood pressure by endothelin
Species: Homo sapiens
Database: miEAA, miRPathDB GO Biological process mature

microRNAs (4):
- hsa-miR-155-5p
- hsa-miR-4687-3p
- hsa-miR-200c-3p
- hsa-miR-4727-5p
